# Oxidoreduction-driven transmembrane transporters (OXRED-TMT)

Organism: Drosophila melanogaster
Source: FlyBase gene groups

Mitochondrial complex i subunits (MCI) (50):
- ND-15 (NADH dehydrogenase (ubiquinone) 15 kDa subunit)
- ND-MNLL (NADH dehydrogenase (ubiquinone) MNLL subunit)
- ND-30 (NADH dehydrogenase (ubiquinone) 30 kDa subunit)
- ND-ASHI (NADH dehydrogenase (ubiquinone) ASHI subunit)
- ND-B14.5B (NADH dehydrogenase (ubiquinone) B14.5 B subunit)
- ND-B18 (NADH dehydrogenase (ubiquinone) B18 subunit)
- NdufA3 (NADH:ubiquinone oxidoreductase subunit A3)
- ND-49 (NADH dehydrogenase (ubiquinone) 49 kDa subunit)
- ND-13A (NADH dehydrogenase (ubiquinone) 13 kDa A subunit)
- ND-MWFE (NADH dehydrogenase (ubiquinone) MWFE subunit)
- mt:ND4 (mitochondrial NADH-ubiquinone oxidoreductase chain 4)
- ND-42 (NADH dehydrogenase (ubiquinone) 42 kDa subunit)
- ND-24 (NADH dehydrogenase (ubiquinone) 24 kDa subunit)
- CG40472 (uncharacterized protein)
- ND-B12 (NADH dehydrogenase (ubiquinone) B12 subunit)
- ND-20 (NADH dehydrogenase (ubiquinone) 20 kDa subunit)
- ND-ACP (NADH dehydrogenase (ubiquinone) acyl carrier protein)
- ND-19 (NADH dehydrogenase (ubiquinone) 19 kDa subunit)
- ND-B14.7 (NADH dehydrogenase (ubiquinone) B14.7 subunit)
- ND-PDSW (NADH dehydrogenase (ubiquinone) PDSW subunit)
- ND-13B (NADH dehydrogenase (ubiquinone) 13 kDa B subunit)
- mt:ND2 (mitochondrial NADH-ubiquinone oxidoreductase chain 2)
- ND-SGDH (NADH dehydrogenase (ubiquinone) SGDH subunit)
- ND-39 (NADH dehydrogenase (ubiquinone) 39 kDa subunit)
- ND-49L (NADH dehydrogenase (ubiquinone) 49 kDa subunit-like)
- ND-B17.2 (NADH dehydrogenase (ubiquinone) B17.2 subunit)
- ND-B17 (NADH dehydrogenase (ubiquinone) B17 subunit)
- ND-AGGG (NADH dehydrogenase (ubiquinone) AGGG subunit)
- ND-B16.6 (NADH dehydrogenase (ubiquinone) B16.6 subunit)
- mt:ND6 (mitochondrial NADH-ubiquinone oxidoreductase chain 6)
- mt:ND3 (mitochondrial NADH-ubiquinone oxidoreductase chain 3)
- mt:ND1 (mitochondrial NADH-ubiquinone oxidoreductase chain 1)
- ND-23 (NADH dehydrogenase (ubiquinone) 23 kDa subunit)
- mt:ND4L (mitochondrial NADH-ubiquinone oxidoreductase chain 4L)
- ND-75 (NADH dehydrogenase (ubiquinone) 75 kDa subunit)
- ND-B14.5A (NADH dehydrogenase (ubiquinone) B14.5 A subunit)
- ND-51L1 (NADH dehydrogenase (ubiquinone) 51 kDa subunit-like 1)
- ND-B15 (NADH dehydrogenase (ubiquinone) B15 subunit)
- ND-B8 (NADH dehydrogenase (ubiquinone) B8 subunit)
- NP15.6 (NP15.6)
- ND-B22 (NADH dehydrogenase (ubiquinone) B22 subunit)
- NdufV3 (NADH:ubiquinone oxidoreductase subunit V3)
- ND-B14.5AL (NADH dehydrogenase (ubiquinone) B14.5 A subunit-like)
- ND-51L2 (NADH dehydrogenase (ubiquinone) 51 kDa subunit-like 2)
- ND-18 (NADH dehydrogenase (ubiquinone) 18 kDa subunit)
- ND-24L (NADH dehydrogenase (ubiquinone) 24 kDa subunit-like)
- ND-20L (NADH dehydrogenase (ubiquinone) 20 kDa subunit-like)
- mt:ND5 (mitochondrial NADH-ubiquinone oxidoreductase chain 5)
- ND-51 (NADH dehydrogenase (ubiquinone) 51 kDa subunit)
- ND-B14 (NADH dehydrogenase (ubiquinone) B14 subunit)

Mitochondrial complex iii subunits (MCIII) (14):
mt:Cyt-b, ox, RFeSP, UQCR-11, UQCR-6.4L, UQCR-14L, Cyt-c1, UQCR-6.4, UQCR-C2, Cyt-c1L, UQCR-Q, UQCR-11L, UQCR-14, UQCR-C1

Cytochromes b561 (CYB561) (8):
- CG10337 (uncharacterized protein)
- CG13078 (uncharacterized protein)
- nemy (no extended memory)
- CG1275 (uncharacterized protein)
- CG8399 (uncharacterized protein)
- CG13077 (uncharacterized protein)
- CG3592 (uncharacterized protein)
- CG10165 (uncharacterized protein)

Mitochondrial complex iv subunits (MCIV) (22):
- COX5B (Cytochrome c oxidase subunit 5B)
- ND-MLRQ (NADH dehydrogenase (ubiquinone) MLRQ subunit)
- COX7B (Cytochrome c oxidase subunit 7B)
- COX7CL (Cytochrome c oxidase subunit 7C-like)
- COX6AL2 (Cytochrome c oxidase subunit 6A-like 2)
- COX6CL (Cytochrome c oxidase subunit 6C-like)
- COX7A (Cytochrome c oxidase subunit 7A)
- COX4L (Cytochrome c oxidase subunit 4-like)
- COX7AL2 (Cytochrome c oxidase subunit 7A-like 2)
- mt:CoII (mitochondrial Cytochrome c oxidase subunit II)
- cype (cyclope)
- COX7AL (Cytochrome c oxidase subunit 7A-like)
- COX6B (Cytochrome c oxidase subunit 6B)
- levy (levy)
- mt:CoIII (mitochondrial Cytochrome c oxidase subunit III)
- COX5A (Cytochrome c oxidase subunit 5A)
- COX5BL (Cytochrome c oxidase subunit 5B-like)
- COX6AL (Cytochrome c oxidase subunit 6A-like)
- COX4 (Cytochrome c oxidase subunit 4)
- COX8 (Cytochrome c oxidase subunit 8)
- COX7C (Cytochrome c oxidase subunit 7C)
- mt:CoI (mitochondrial Cytochrome c oxidase subunit I)

Identifier: FBgg0001931
Parent terms: subgroup of Primary active transporters (PTMT)
Child terms with annotated genes: Mitochondrial complex i subunits (MCI) (50); Mitochondrial complex iii subunits (MCIII) (14); Cytochromes b561 (CYB561) (8); Mitochondrial complex iv subunits (MCIV) (22)
